Wiedemann-Rautenstrauch syndrome
Caenorhabditis elegans, Alliance of Genome Resources disease annotations

A progeroid syndrome that is characterized by intrauterine growth retardation, failure to thrive, short stature, a progeroid appearance, hypotonia, and variable mental impairment and that has material basis in compound heterozygous mutation in the POLR3A gene on chromosome 10q22.

Identifier: DOID:0081333
Synonyms: neonatal progeroid syndrome; neonatal pseudo-hydrocephalic progeroid syndrome; WDRTS; WIEDEMANN-RAUTENSTRAUCH-LIKE PROGEROID SYNDROME
Parent terms: is a autosomal recessive disease; is a progeroid syndrome; is a progeria; is a Fetal Growth Retardation
Evidence codes: IEA electronic annotation

Associated genes (1):
- rpc-1 (DNA-directed RNA polymerase subunit): implicated via orthology, IEA based on POLR3A (Hsa)
